TG(22:1(13Z)/20:4(5Z,8Z,11Z,14Z)/22:2(13Z,16Z))
Homo sapiens, Harmonizome dataset HMDB Metabolites of Enzymes

Link: http://www.hmdb.ca/metabolites/HMDB51738
Set type: metabolite
Association: protein-metabolite associations by manual literature curation
Measurement: association by literature curation

Genes (34):
DGAT1, CETP, APOB, MTTP, PLB1, PNPLA4, LIPE, PNLIPRP2, MGLL, CPT1A, PNLIPRP1, APOA5, P4HB, MOGAT2, LIPC, LIPA, LIPF, MOGAT1, DGAT2, CPT2, SLC27A1, PNPLA3, CES1, MOGAT3, APOC3,
CEL, PNLIP, CPT1B, APOA1, APOE, APOA4, LIPG, CD36, LPL
